Organism: Danio rerio
Source: Alliance of Genome Resources disease annotations
Evidence codes: IEA electronic annotation

Associated genes (2):
- diabloa (diablo, IAP-binding mitochondrial protein a): implicated via orthology, IEA based on DIABLO (Hsa)
- diablob (diablo, IAP-binding mitochondrial protein b): implicated via orthology, IEA based on DIABLO (Hsa)

Disease: autosomal dominant nonsyndromic deafness 64
An autosomal dominant nonsyndromic deafness that has material basis in mutation in the DIABLO gene on chromosome 12q24.
Identifier: DOID:0110585
Synonyms: autosomal dominant deafness 64; autosomal dominant nonsyndromic hearing loss 64; DFNA64
Parent terms: is a autosomal dominant nonsyndromic deafness
